Organism: Homo sapiens
Source: Enrichr library Virus-Host PPI P-HIPSTer 2020
Set type: human proteins that interact, or are predicted to interact, with a virus or viral protein
Resource: http://phipster.org/

Genes (15):
APP, ATM, CSNK2A1, EP300, GRB2, SFN, SRC, STAT1, STAT3, YWHAB, YWHAE, YWHAG, YWHAH, YWHAQ, YWHAZ

Gene set: Human parechovirus 8 3C
